# interstrand cross-link repair

Organism: Escherichia coli K-12
Source: Gene Ontology annotations
Aspect: biological process
Evidence codes: EXP inferred from experiment; IBA biological aspect of ancestor; IDA direct assay

Removal of a DNA interstrand crosslink (a covalent attachment of DNA bases on opposite strands of the DNA) and restoration of the DNA. DNA interstrand crosslinks occur when both strands of duplex DNA are covalently tethered together (e.g. by an exogenous or endogenous agent), thus preventing the strand unwinding necessary for essential DNA functions such as transcription and replication.

Genes annotated directly (2):
- ycaQ (interstrand DNA crosslink repair glycosylase): acts upstream of or within, EXP PMID:32409837; IDA PMID:32409837 | involved in, IBA
- yedK (genome maintenance protein): involved in, IBA

Further genes annotated to more specific terms (1):
recN

Identifier: GO:0036297
Synonyms: ICL repair
Parent terms: is a DNA repair
Child terms with annotated genes: recombinational interstrand cross-link repair (1)
